DBX1 (developing brain homeobox 1)
Homo sapiens, ChEA3 tissue library, upper GI

Content: genes co-expressed with the factor in samples of this tissue

Co-expressed genes (300):
CYB5AP5 OR7A11P RP11-130N24.2 OR2T6 BRD9P1 CDCA4P3 AC073621.2 RP11-548K12.9 MICF AC006445.1 RP11-61K20.1 RP13-34L8.8 USP9YP33 RP11-294C11.10 ISCA1P6 RP11-197O8.1 AC110620.1 RP11-541G7.4 TRAV33 TAS2R8 RPL7AP72 RP11-341A11.3 AC092421.1 RP11-480G3.1 AC092646.2
RP11-472F21.1 RP11-1012A1.10 RP4-666O22.3 TRAJ52 RP11-597M17.2 KRTAP10-8 OR52B2 AC009237.16 AL139333.1 POLR3GP1 LL0XNC01-73E8.1 AC010904.1 MTATP6P20 FAM47B OR4R3P CTD-3244O18.5 KRTAP22-1 OR2T10 RP11-424E7.5 RP11-467N20.11 RP3-406C18.2 MRPS33P4 E2F4P1 RP11-182J1.11 AC104772.1
TRMT112P1 GUSBP10 GCNT1P2 KRTAP19-7 AL133247.3 RP4-673D20.4 MTND1P30 AC009784.4 AC010492.4 AC103563.5 ARAFP3 CH17-223I5.1 CT47A6 DUSP21 H2BC2P IGHVII-15-1 IGHVII-43-1D IGHVIII-13-1 KIR3DP1 KRTAP22-2 MTND4LP11 OR10AF1P OR4A13P OR4C15 SNRPGP16
TRBV21OR9-2 TSPY12P OR52J1P CLUHP2 RP11-107P7.1 RPSAP35 MTND3P16 RPS14P7 OR10N1P OR2T5 OR8L1P RP11-89A16.1 RP13-77O11.11 OR2G2 RPL5P21 OR4M1 RP4-738P15.4 RP11-59E19.3 RP11-408A13.2 RP11-690C23.3 RP11-399L7.3 CTD-2593A12.2 MTND3P17 IFNWP15 OR13C8
CTC-369M3.1 RP11-485O14.1 TRAV37 COPS8P3 OR4E2 TRAV8-7 AC006133.7 AC016696.1 ARAFP2 BNIP3P7 BTG4P1 CDY18P CHMP1AP1 CST2P1 CTD-2267G17.2 CTD-3073N11.5 DKKL1P1 ELL2P4 GARIN3P1 FEM1AP3 GS1-466O4.2 GS1-466O4.3 HNRNPDLP1 IGKV2OR2-7 IGKV2OR2-7D
IGLCOR22-1 IGLV3-7 KRTAP20-1 KRTAP6-2 MAGEA7P MED13P1 MLECP1 MRPL50P1 MRPS5P3 MTCYBP20 MTND2P20 OR1M4P OR2BH1P OR2T29 OR4K4P OR4T1P OR4X7P OR5A2 OR5H15 OR5L2 OR5M10 OR5M5P RBMY3AP RP11-103C3.2 RP11-108F14.1
RP11-13L2.1 RP11-147B8.2 RP11-244B22.7 RP11-281H11.2 RP11-285A15.1 RP11-309H21.4 RP11-338I24.1 RP11-341A22.1 RP11-366N18.2 RP11-405P11.1 RP11-475F14.1 RP11-500G9.1 RP11-575N15.1 RP11-651H2.1 RP11-73B8.3 RP11-74M13.3 RP11-782K4.1 RP11-822P1.1 RP3-393B19.1 RPL30P6 S100A7P3 SNRPEP8 SRGNP1 SS18L2P2 ELOCP9
TRAPPC2P10 TRAPPC2P9 TRAV11 TSPY17P TSPY20P TSPY23P VN1R32P VN1R64P VN1R65P WBP1LP5 WI2-88277B6.1 ZNF646P1 PIGQP1 AC016908.1 CTD-2336O2.4 MAGEA13P OR10U1P OR2M2 RP11-149P14.1 RP11-362I1.2 RP11-375D13.1 DEFB133 RP11-498M14.2 RP11-589F4.2 BMP15
OR51L1 PGBD4P4 AC083760.1 RP11-810K23.6 RP11-529A4.15 USP9YP20 ZNF736P5Y OR52X1P RP11-167P23.4 RP11-960H2.1 CEACAMP9 OR9I1 TRBV3-2 DEFB128 OR5M13P FCF1P10 RP11-136I13.2 AP000567.27 CDRT15P2 AC007557.5 RP11-265G8.3 OR4N5 BRK1P2 IL6RP1 LCE1D
MOS OR51D1 RP11-291O7.1 RP11-3L10.2 RP11-775A1.2 RP13-60P5.2 SUMO2P5 TRBV6-9 WBP1LP3 WBP1LP7 OR4C46 PRM1 RP4-724P12.1 AC009518.3 IGLVV-58 RP11-2G1.3 RP11-404F10.6 TRGV11 P2RY10BP AB019438.66 ABC8-43014700C16.1 ABC9-43961700F1.1 ABHD17AP7 ABHD17AP8 AC002486.3
AC004386.3 AC005042.1 AC005609.2 AC006328.1 AC006335.10 AC006335.6 AC006366.3 AC006499.9 AC006989.2 AC007064.29 AC007274.5 AC007322.3 AC007322.5 AC007742.3 AC007967.2 AC008622.1 AC008641.1 AC008984.5 AC009121.1 LINC03052 AC009892.2 AC010086.5 AC010141.1 AC010141.4 AC010141.8
AC010518.2 AC010518.3 AC011380.1 AC012005.2 AC012363.1 AC013269.5 AC016734.1 AC018902.1 AC022210.1 AC023274.4 AC024361.1 AC026449.1 AC027124.3 AC055866.1 AC062016.1 AC069499.1 AC073130.2 AC073987.2 AC074033.1 AC078974.2 AC080002.1 AC083939.1 AC091069.1 AC091304.1 AC092628.3
